Acute promyelocytic leukemia
Homo sapiens, Enrichr library Rare Diseases AutoRIF Gene Lists

Set type: genes associated with a disease
Resource: https://amp.pharm.mssm.edu/geneshot/

Genes (108):
- AIDA (axin interactor, dorsalization associated)
- ALOX5 (arachidonate 5-lipoxygenase)
- ANXA2 (annexin A2)
- ARHGEF1 (Rho guanine nucleotide exchange factor 1)
- ATM (ATM serine/threonine kinase)
- BAD (BCL2 associated agonist of cell death)
- BAX (BCL2 associated X, apoptosis regulator)
- BCL2 (BCL2 apoptosis regulator)
- BCL2L1 (BCL2 like 1)
- BCR (BCR activator of RhoGEF and GTPase)
- BID (BH3 interacting domain death agonist)
- BIRC5 (baculoviral IAP repeat containing 5)
- C2 (complement C2)
- CA2 (carbonic anhydrase 2)
- CASP1 (caspase 1)
- CASP3 (caspase 3)
- CASP8 (caspase 8)
- CASP9 (caspase 9)
- CBFB (core-binding factor subunit beta)
- CCK (cholecystokinin)
- CD14 (CD14 molecule)
- CD19 (CD19 molecule)
- CD2 (CD2 molecule)
- CD33 (CD33 molecule)
- CD34 (CD34 molecule)
- CD38 (CD38 molecule)
- CD4 (CD4 molecule)
- CD44 (CD44 molecule (IN blood group))
- CD7 (CD7 molecule)
- CD9 (CD9 molecule)
- CDK2 (cyclin dependent kinase 2)
- CDKN1A (cyclin dependent kinase inhibitor 1A)
- CDKN1B (cyclin dependent kinase inhibitor 1B)
- CDKN2A (cyclin dependent kinase inhibitor 2A)
- CEBPA (CCAAT enhancer binding protein alpha)
- CEBPE (CCAAT enhancer binding protein epsilon)
- COIL (coilin)
- CR1 (complement C3b/C4b receptor 1 (Knops blood group))
- CR2 (complement C3d receptor 2)
- CSF3R (colony stimulating factor 3 receptor)
- CTSG (cathepsin G)
- CXCR4 (C-X-C motif chemokine receptor 4)
- CYP26A1 (cytochrome P450 family 26 subfamily A member 1)
- DAXX (death domain associated protein)
- EBP (EBP cholestenol delta-isomerase)
- EFS (embryonal Fyn-associated substrate)
- EIF4E (eukaryotic translation initiation factor 4E)
- FAS (Fas cell surface death receptor)
- FLT3 (fms related receptor tyrosine kinase 3)
- FOS (Fos proto-oncogene, AP-1 transcription factor subunit)
- GAN (gigaxonin)
- HDAC1 (histone deacetylase 1)
- HEBP1 (heme binding protein 1)
- HMOX1 (heme oxygenase 1)
- HP (haptoglobin)
- HPRT1 (hypoxanthine phosphoribosyltransferase 1)
- ICAM1 (intercellular adhesion molecule 1)
- INS (insulin)
- IRF1 (interferon regulatory factor 1)
- ITGAM (integrin subunit alpha M)
- JAK2 (Janus kinase 2)
- KIT (KIT proto-oncogene, receptor tyrosine kinase)
- KY (kyphoscoliosis peptidase)
- LYN (LYN proto-oncogene, Src family tyrosine kinase)
- MECOM (MDS1 and EVI1 complex locus)
- MPO (myeloperoxidase)
- MTOR (mechanistic target of rapamycin kinase)
- MYB (MYB proto-oncogene, transcription factor)
- MYC (MYC proto-oncogene, bHLH transcription factor)
- MYH11 (myosin heavy chain 11)
- NCOR1 (nuclear receptor corepressor 1)
- NCOR2 (nuclear receptor corepressor 2)
- NFE2L2 (NFE2 like bZIP transcription factor 2)
- NPM1 (nucleophosmin 1)
- PCNA (proliferating cell nuclear antigen)
- PGP (phosphoglycolate phosphatase)
- PML (PML nuclear body scaffold)
- PTEN (phosphatase and tensin homolog)
- PTGS2 (prostaglandin-endoperoxide synthase 2)
- RARA (retinoic acid receptor alpha)
- RARS1 (arginyl-tRNA synthetase 1)
- REN (renin)
- RHO (rhodopsin)
- RNF4 (ring finger protein 4)
- RUNX1 (RUNX family transcription factor 1)
- RUNX1T1 (RUNX1 partner transcriptional co-repressor 1)
- SCT (secretin)
- SP1 (Sp1 transcription factor)
- SP100 (SP100 nuclear body protein)
- SRC (SRC proto-oncogene, non-receptor tyrosine kinase)
- STAT1 (signal transducer and activator of transcription 1)
- STAT3 (signal transducer and activator of transcription 3)
- STAT5B (signal transducer and activator of transcription 5B)
- SUMO1 (small ubiquitin like modifier 1)
- TAT (tyrosine aminotransferase)
- TERT (telomerase reverse transcriptase)
- TF (transferrin)
- TG (thyroglobulin)
- TNF (tumor necrosis factor)
- TNFSF10 (TNF superfamily member 10)
- TOP2A (DNA topoisomerase II alpha)
- TP53 (tumor protein p53)
- TRAC (T cell receptor alpha constant)
- TTPA (alpha tocopherol transfer protein)
- VAV1 (vav guanine nucleotide exchange factor 1)
- VDR (vitamin D receptor)
- WT1 (WT1 transcription factor)
- ZBTB16 (zinc finger and BTB domain containing 16)
